# long-term synaptic potentiation

Organism: Homo sapiens
Source: miEAA, miRPathDB GO Biological process mature

microRNAs (5):
hsa-miR-9-5p, hsa-miR-212-3p, hsa-miR-106a-5p, hsa-miR-199a-3p, hsa-miR-199a-5p
